stiff skin syndrome
Homo sapiens, GenCC gene-disease validity submissions

Identifier: MONDO:0008492

Genes (1):
- FBN1 (fibrillin 1): limited (autosomal dominant, Ambry Genetics); strong (autosomal dominant, Labcorp Genetics (formerly Invitae)) PMID:20375004 PMID:26471116; supportive (autosomal dominant, Orphanet) PMID:20375004
